Organism: Rattus norvegicus
Source: Gene Ontology annotations
Aspect: molecular function
Evidence codes: IEA electronic annotation; ISO sequence orthology

Genes annotated directly (4):
- Inpp5d (inositol polyphosphate-5-phosphatase D): enables, ISO
- App (amyloid beta precursor protein): enables, IEA; ISO
- Nup62 (nucleoporin 62): enables, ISO
- Insr (insulin receptor): enables, ISO

GO term: PTB domain binding
Binding to a phosphotyrosine-binding (PTB) Binding to a phosphotyrosine-bindin domain.
Identifier: GO:0051425
Synonyms: phosphotyrosine-interacting domain binding
Parent terms: is a protein domain specific binding
